microRNA set: TCEB1P18
Species: Homo sapiens
Database: miEAA, NPInter precursor

microRNAs (1):
hsa-mir-216b
